Transcription factor: HOXD9 (homeobox D9)
Species: Homo sapiens
Database: ChEA3 tissue library, hematopoietic
Content: genes co-expressed with the factor in samples of this tissue

Co-expressed genes (300):
TH, CHGA, MAB21L1, TRIM67, INA, AC009336.19, TFAP2B, SHC3, CNTFR, NEFL, PHF21B, HRH3, CDK5R2, MARCHF11, TAGLN3, NMNAT2, PHYHIPL, PRPH, VGF, NSG2, STMN2, CH17-140K24.5, L1CAM, CELF3, SLC18A3,
CPLX2, HOXD4, TLX2, FAM163B, SNAP91, MYCN, PHOX2B, HMX1, PHOX2A, FABP6, NEFM, UNC5B, CRABP2, FAIM2, GRIA2, GNAO1, MAB21L2, SRRM3, HOXD8, PCDHA8, NRCAM, SCRT2, TUB, RGS5, IGSF9B,
HAND2, DQX1, HOXC5, NACAD, TBX3, RIMS4, DDC, PLPPR5, PCDHB6, MAP2, VIP, DPT, FAM167A, ADAMTS19, SCG2, ELAVL4, INSM2, TPBGL, XKR7, DPYSL4, UCHL1, HOXC8, CHST8, GAP43, ST8SIA2,
TBX2, LGR5, PDZD4, PCDHB4, CEND1, SYN2, SNAP25, SLITRK6, PFN2, RTL5, MEX3A, PRSS12, SFRP1, SCG5, SCGN, ANK2, RBFOX2, NKAIN1, CACNG7, SCRT1, INSRR, KIF5C, ATP1A3, RIMBP2, GRIN1,
CNTN2, ADAMTS9, VAX2, SLC6A15, SYNPO2, HOXC4, DOK4, CLVS2, KIF21A, GAL3ST3, CCND1, FEV, COL22A1, TMEM198, KCNC1, PCDHA12, AC009014.3, C14orf132, KIF26B, RP11-415I12.2, JPH4, CHRNB2, CHRM2, PCDHGC3, OLFM2,
PCDHA11, RP11-656G20.1, TCEAL7, PDIA2, PLPPR4, SCARF2, CRMP1, TUBB2B, ADAM23, LRRC4B, TWIST1, ODAM, TUBB3, MAP1B, KLHL13, GPR50, EML5, HOXD3, ASCL1, CBLN1, IGFBPL1, MTUS1, ACTL6B, GREM1, GPRIN1,
MLLT11, HR, KCNJ8, NES, ARHGEF25, MACROH2A2, PCDHA2, DDR2, RP11-834C11.12, OR5AO1P, PRSS3, POPDC3, B4GALNT1, MXRA7, LRRTM1, TMEM151B, DCX, UNC5C, TRIO, NCS1, RAI2, FAM222A, KIAA0408, HOXD10, CCDC89,
CACNG4, UNC5A, ISL1, TEAD1, HCN2, CAMSAP2, MYO1B, SYT4, SEZ6L2, CNTN1, GATA3, KCNQ2, MARK1, DKK1, PTN, ATP2B3, NCKAP1, CDH24, PCDHAC2, TBX20, RET, BCHE, CPE, THY1, PCDHB10,
PCDHGC4, ELAVL3, GULP1, BDKRB2, PTPRN, ANTXR1, EMILIN1, IGFBP5, B4GALNT4, DCHS1, RASL11B, TRIL, HSPA12A, RP3-403A15.5, DBN1, KRTAP5-2, CSRNP3, DAB2IP, DGKI, ABCD2, RNF112, CAMKV, RP11-359E7.3, KIF3C, TCAF1,
PCOLCE, ZNF536, EPB41L1, PTMS, IL13RA2, TM4SF4, EDNRA, PRRX2, TAFA5, XPR1, TIMP2, HOXD11, ABCA3, NCAM1, RP11-703I16.2, KIF26A, FERMT2, WI2-2221J1.1, KCTD16, ALCAM, GDAP1L1, PCDHA14, MSANTD3-TMEFF1, ENPP2, RTN1,
NPY2R, MTCL3, NYAP1, RAB3A, SMAD9, CD248, RGS4, CEP44, BGN, CLMP, APP, TRAM1L1, FAM163A, ZNF423, DPYSL5, ESRRG, FKBP10, ADGRL1, PCDHA1, ENAH, SNX7, PXDN, SYT7, CCDC3, VANGL2,
RBP1, IQCJ-SCHIP1, LPAR1, FAM131C, MAP6, CHRNA3, STOX2, ELOVL4, GNG4, LAMB1, CADM1, GAL, TMEM178B, SGCB, AL589743.1, EEF1A2, TBC1D16, CTXN1, SYN1, PCDH18, GFRA2, HPCAL4, GALNT13, RPS6KA2, DIP2C
